Organism: Xenopus tropicalis
Source: Gene Ontology annotations
Aspect: cellular component
Evidence codes: IBA biological aspect of ancestor

Genes annotated directly (1):
- palm (paralemmin): is active in, IBA

Further genes annotated to more specific terms (56):
clcn2, tanc2, gria3, nos1, shisa8, arhgap44, shisa9, abhd17c, apba1, shank2, gper1, kcnd3, adgrb1, kcna4, sez6, cttnbp2, nr1d1, lzts3, fmr1, abhd17a, sorcs2, gria1, rph3a, rhoa, lzts1,
kcnd1, frmpd4, ntrk2, gpm6a, abr, shisa7, pdlim4, homer1, apba3, tenm2, shank3, ophn1, atp6ap2, palmd, shisa6, shank1, grid1, kcnd2, farp1, pten, strn, apba2, abhd17b, grik5l, gria4,
cttn, gria2, trpv1, bcr, grid2, dagla

GO term: neuron spine
A small membranous protrusion, often ending in a bulbous head and attached to the neuron by a narrow stalk or neck.
Identifier: GO:0044309
Parent terms: is a neuron projection
Child terms with annotated genes: dendritic spine (57)
